Phenotype: lipid phosphatase activity
Species: Danio rerio
Database: ZFIN single-gene phenotypes, by affected structure or process
Description: Catalysis of the reaction: a phospholipid + H2O = a lipid + phosphate.
Identifier: GO:0042577
Parent terms: is a phosphatase activity
Aspect: molecular function

Genes whose perturbation gives this phenotype (2):
- ptena (phosphatase and tensin homolog A): (disrupted) WT + MO1-ptena ZDB-PUB-050930-12
- ptenb (phosphatase and tensin homolog B): (disrupted) WT + MO1-ptenb ZDB-PUB-050930-12
